microRNA set: LARS
Species: Homo sapiens
Database: miEAA, miRTarBase mature

microRNAs (33):
- hsa-miR-6848-3p
- hsa-miR-5587-5p
- hsa-miR-3155a
- hsa-miR-193b-5p
- hsa-miR-3663-5p
- hsa-miR-1303
- hsa-miR-378a-5p
- hsa-miR-92b-3p
- hsa-miR-6801-5p
- hsa-miR-371b-5p
- hsa-miR-3155b
- hsa-miR-6843-3p
- hsa-miR-155-5p
- hsa-miR-106b-5p
- hsa-miR-483-5p
- hsa-miR-373-5p
- hsa-miR-21-5p
- hsa-miR-331-3p
- hsa-miR-6832-5p
- hsa-miR-4716-5p
- hsa-miR-411-5p
- hsa-miR-215-5p
- hsa-miR-92a-3p
- hsa-miR-616-5p
- hsa-miR-218-5p
- hsa-miR-372-5p
- hsa-miR-183-5p
- hsa-miR-197-3p
- hsa-miR-4781-3p
- hsa-miR-192-5p
- hsa-miR-484
- hsa-miR-371a-5p
- hsa-miR-6131
